Organism: Homo sapiens
Source: Enrichr library BioPlex 2017
Set type: proteins that physically interact with the named protein or belong to its complex
Resource: http://bioplex.hms.harvard.edu/

Genes (44):
POF1B, NDUFB11, SERPINB3, PDSS1, SERPINB5, OCLN, NDUFAF1, FAF2, GLS, PPL, C3AR1, NDUFS3, NFS1, PDSS2, COA1, TIMMDC1, NDUFB5, AGMAT, EVPL, PDK2, SERPINB4, SDHA, MTRF1L, ECSIT, IPPK,
TUBB1, A2ML1, NDUFC2, TRMT61B, NDUFA13, IVL, PNPT1, NDUFS7, P2RY12, ASPH, NIPSNAP3A, BPIFA2, SERPINB13, DBT, PDK3, NDUFA8, PDK1, ZG16B, MARVELD2

Set: ACAD9
